SREBP signaling pathway
Candida dubliniensis CD36, Gene Ontology annotations

The series of molecular signals from the endoplasmic reticulum to the nucleus generated as a consequence of decreased levels of one or more sterols (and in some yeast, changes in oxygen levels) and which proceeds through activation of a sterol response element binding transcription factor (SREBP) to result in up-regulation of target gene transcription.

Identifier: GO:0032933
Synonyms: endoplasmic reticulum to nucleus sterol response pathway; endoplasmic reticulum-nuclear sterol response pathway; ER to nucleus sterol response pathway; ER-nuclear sterol response pathway; positive regulation of sterol regulatory element binding protein target gene transcription; positive regulation of sterol regulatory element binding protein target gene transcription involved in sterol depletion response
Parent terms: is a ER-nucleus signaling pathway; is a cellular response to sterol depletion
Aspect: biological process
Evidence codes: IEA electronic annotation

Genes annotated directly: acts upstream of or within, IEA (9):
- CD36_30810 (uncharacterized protein)
- CD36_19830 (uncharacterized protein)
- CD36_43640 (uncharacterized protein)
- CD36_65200 (ubiquitin-protein ligase)
- CD36_17640 (polyubiquitin-binding protein)
- SNF1 (AMP-activated serine/threonine-protein kinase catalytic subunit)
- CDC48 (AAA family ATPase)
- UBC4 (E2 ubiquitin-conjugating protein)
- RIM11 (serine/threonine protein kinase)
